autosomal recessive limb-girdle muscular dystrophy type 2U
Homo sapiens, Alliance of Genome Resources disease annotations

An autosomal recessive limb-girdle muscular dystrophy that has material basis in homozygous mutation in the ISPD gene on chromosome 7p21.

Identifier: DOID:0110295
Synonyms: autosomal recessive limb-girdle muscular dystrophy due to ISPD deficiency; LGMD2U; MDDGC7; muscular dystrophy-dystroglycanopathy (limb-girdle) type C7; muscular dystrophy-dystroglycanopathy (limb-girdle), type C, 7; muscular dystrophy limb-girdle type 2U
Parent terms: is a autosomal recessive limb-girdle muscular dystrophy
Evidence codes: IAGP association of genotype and phenotype; IEA electronic annotation

Associated genes (1):
- CRPPA (CDP-L-ribitol pyrophosphorylase A): implicated, IAGP | implicated via orthology, IEA based on Crppa (Mmu)
